foraging behavior
Caenorhabditis elegans, Gene Ontology annotations

Behavior by which an organism locates food.

Identifier: GO:0060756
Parent terms: is a behavior
Child terms with annotated genes: larval foraging behavior (3)
Aspect: biological process
Evidence codes: IMP mutant phenotype

Genes annotated directly (4):
- hyls-1 (Centriolar and ciliogenesis-associated protein hyls-1;Hydrolethalus syndrome protein 1 homolog): involved in, IMP PMID:19656802
- npr-9 (Galanin-like G-protein coupled receptor npr-9): involved in, IMP PMID:18216257
- lim-6 (LIM/homeobox protein lim-6): involved in, IMP PMID:10068647
- nlp-12 (Neuropeptide-Like Protein): involved in, IMP PMID:25167143

Further genes annotated to more specific terms (3):
- mksr-1 (B9 domain-containing protein 1)
- mksr-2 (B9 domain-containing protein 2)
- nphp-4 (uncharacterized protein)
